decreased double-positive t cell number
Mus musculus (genes given as human orthologs), Harmonizome dataset MPO Gene-Phenotype Associations

less than the expected number of the subset of T cells found in the thymus that express both CD4 and CD8 (Mammalian Phenotype Ontology, MP_0005092)

Link: http://www.informatics.jax.org/searches/Phat.cgi?id=MP:0005092
Set type: phenotype
Association: gene-phenotype associations from phenotyping studies of knockout mice
Measurement: association by various assays depending on phenotype

Genes (96):
AFF1, ARID5B, ATM, BCL10, BCL11B, BCL2, BCL2L11, BHLHE40, CACNB4, CBFB, CCND3, CCR9, CD247, CD3E, CD4, CD40LG, CD5, CD79A, CD8A, CDK6, COL10A1, COMMD3-BMI1, CTLA4, CTSD, CUX1,
CXCR4, DCK, DCLRE1C, DNMT3B, E2F1, E2F4, EWSR1, FOS, FOXN1, FOXP3, HAX1, HIVEP3, HTRA2, IKZF1, IL2, IL2RB, IL2RG, IL6ST, IL7R, KITLG, KMT2E, LAMA2, LAT, LCK, LCP2,
LIG4, MDM2, MSI2, MTOR, NCAPH2, NCKAP1L, NFATC1, NFKB2, NFKBIA, NLK, PARL, PAX1, PLA2G6, PNP, PRKCH, PRKDC, PSME3, PTCRA, PTPN2, PTPRC, RAG1, RAG2, RELA, RHOH, RNF8,
RORC, RUVBL2, SASH3, SGPL1, SIRT6, SLC39A3, SPI1, ST14, STK17B, TCF12, TCF3, TCF7, TDP2, TPP2, TRAF2, TRAF3, TWSG1, VAV1, WAS, ZBTB1, ZEB1
